Organism: Mus musculus
Source: Gene Ontology annotations
Aspect: biological process
Evidence codes: IDA direct assay; IEA electronic annotation; IMP mutant phenotype; ISO sequence orthology; ISS sequence or structural similarity

Genes annotated directly (7):
- Clec7a (C-type lectin domain family 7, member a): acts upstream of or within, IDA PMID:12719478 | involved in, IEA; ISO
- Masp1 (MBL associated serine protease 1): involved in, ISO
- Ffar2 (free fatty acid receptor 2): involved in, ISS; IEA; ISO
- Fcnb (ficolin B): involved in, IEA
- Masp2 (MBL associated serine protease 2): involved in, ISO
- Tlr2 (toll-like receptor 2): acts upstream of or within, IMP PMID:12719478
- Fcna (ficolin A): involved in, ISS

Genes annotated directly: involved in, IEA; ISO (4):
Cd14, Lbp, Mbl2, Syk

Further genes annotated to more specific terms (53):
Akt1, Ap3b1, C1qtnf4, Cav1, Chuk, Ecsit, Gdi1, Gusb, Irak1, Irak2, Irak4, Irf3, Letmd1, Lrrfip2, Ly96, Lyn, Map3k7, Myd88, Naglu, Nfkbia, Nmi, Oas1a, Oas1c, Oas1d, Oas1e,
Oas1f, Oas1h, Pik3ap1, Prkce, Rab11fip2, Rab13, Rela, Ripk2, Rnf115, S100a14, Scimp, Sqstm1, Tax1bp1, Tbk1, Ticam1, Ticam2, Tirap, Tlr4, Tlr5, Tmem126a, Tnip2, Tnip3, Traf3, Traf6, Tril,
Trim32, Ywhae, Znrf1

GO term: cell surface pattern recognition receptor signaling pathway
The series of molecular signals initiated by a ligand binding to a cell surface pattern recognition receptor (PRR). PRRs bind pathogen-associated molecular pattern (PAMPs), structures conserved among microbial species.
Identifier: GO:0002752
Synonyms: cell surface PAMP receptor signaling pathway; cell surface pathogen receptor signaling pathway; cell surface pattern recognition receptor signalling pathway; cell surface PRR signaling pathway
Parent terms: is a innate immune response activating cell surface receptor signaling pathway; is a pattern recognition receptor signaling pathway
Child terms with annotated genes: cell surface toll-like receptor signaling pathway (55)
